Organism: Homo sapiens
Source: miEAA, miRPathDB GO Biological process mature

microRNAs (1):
hsa-miR-29b-3p

microRNA set: positive regulation of metanephric mesenchymal cell migration
